# PMC7725734-mmc1.xlsx-up-regulated lg2FC 1 Padj 0 001-Unnamed 16

Organism: Homo sapiens
Source: Enrichr library Rummagene signatures
Set type: gene sets mined from supplementary tables of open-access papers
Resource: https://rummagene.com/

Labelled up (481):
SAP25, RPS16, HFE, TNXB, GDF15, NUTM2D, TSC22D3, LGALS9, PSPN, RPS21, MSX1, CDR2, ERMAP, RSKR, PTMS, HSD3B7, RND1, IER3, GDI1, GEM, ADM, BNIPL, PTAFR, DHX58, KCTD2,
BHLHE40, RPL35A, RPS28, ATP5F1E, IFI27L1, SSC5D, SBSN, HMGCS1, RPS19BP1, RPL18A, ZNF665, LDLR, DCAF4L1, NUTM2G, SYNDIG1L, KLHL24, S100A14, TXNIP, INSIG1, CTSK, FTL, MVP, GFER, LGALS9C, THAP2,
RPS3, DCAF4L2, H2AC19, FAM229A, CLEC11A, ARC, NEDD9, HMGCR, RPL36, DYNLT2, CRELD1, BRICD5, TCAP, NME1-NME2, GABARAPL1, TNXA, ALDH8A1, EIF1, RABGEF1, SELPLG, SERF2, EBP, VWA7, CAMK2N1, FRZB,
DDIT3, RPL38, OAZ1, IER2, TGFB2, BTG3, CIART, ISG15, EBF4, ICAM5, DUSP8, ACSL3, CPEB2, PDXP, DUSP6, PIM3, DBI, CDKN1C, ZFP36, H3-5, SERTAD3, DNAJB9, CEL, RTN4R, GLYATL3,
SOCS3, MYO1A, RPLP2, RHEBL1, IFI27L2, RPL26L1, CCN1, STC1, MAFF, RPS19, KRT10, CDKN2D, UCP3, THY1, HMG20B, THAP3, RPS27, IGBP1, BACE1, TF, ZMYND10, RPS18, MIB2, PYGM, RIT1,
COL11A2, NHLH1, WNT7B, HOXB7, SLC25A34, SERTAD1, ADCY10, GADD45A, LGALS1, RPL37A, RPL7, MAFK, TRIM72, ZNF347, TRAF4, PIM1, NR1D1, RPL30, TBX2, GAS6, IP6K2, ZNF160, ULBP2, RPS2, SPAG7,
GOLT1B, VAMP2, CLK3, SPSB3, EFCAB8, RRAD, SOX9, C5AR2, TEX29, CCNB1IP1, RPL27A, TUBB2B, RPL39, H2AX, DCAF4, SLC26A6, C1QTNF6, CNR2, TENT5A, ULBP3, ACSS2, NME2, PLK2, IFI27, TIGD3,
TMA7, NUTM2A, STK32C, RNF222, GNB3, RPS11, ARPC5L, NR4A1, WDR97, RPL13A, SPRY4, C1S, PCGF1, RASSF1, ACAT2, PAMR1, ACTA1, NFIL3, RPL22, H2BC5, ITGB1BP2, REM2, FDFT1, NBEAL1, H2AC21,
RPS25, MAP7D2, CDKN1A, LSMEM1, MKNK2, TFAP2E, RPL9, DNAJB1, TMEM81, SGK1, DEDD2, FERMT3, WNK4, RAB33B, RGS16, KAZALD1, NFKBIA, SAT2, HERPUD1, HES6, HOXB5, H2BC11, RP9, ZC3H12A, AKAP17BP,
LCAT, PCDH11X, ULBP1, IL18BP, TBCA, SLC25A25, RGS2, ARRDC3, CPLX4, ATOSB, PDE6A, RPL37AP8, LENG8, H2AC25, AOC2, RPS29, RPL29, RPS3A, RPL22L1, RPL21, MVD, MXD1, IGIP, ZFP36L1, MANF,
MISP3, JUNB, MMP14, ATP6V0B, TTC39C, KLF4, GABRR2, DDIT4, CD14, LRRC66, KCNAB3, POU2F2, NPFFR1, PRSS53, KLF11, BBLN, HMGB2, COL7A1, AVPI1, GDPD3, CDK2AP2, HSPA5, JMJD6, PCDH11Y, NME2P1,
CDK5R1, NUTM2B, NGFR, MEX3B, CXCL3, UQCRB, RSRP1, INAFM1, RPL28, ADAM8, MICB, TGM1, H3-3A, ITGA10, AKIRIN2, HSP90B2P, RPS12, PSMC3IP, MXD3, CCL5, RPL18, SCD, KCND1, RPL12, NUAK2,
ELF3, ATP2A1, IQCN, TMSB10, PPP1R18, RPS24, CASS4, PPP1R3F, AVIL, DCDC2B, RPL27, CXCL2, RPL15, EIF4A2, RGS3, NPR2, YPEL3, BAG3, RPS8, RPS23, NUTM2E, TMEM158, TPT1P8, IGBP1C, PPP1R15A,
FNDC4, COMMD6, UBE2S, HOXB2, TMEM106A, AMH, AGER, RPL3, NCF2, NR4A2, RPL31, RPS15A, CFAP45, CREBRF, RASD1, FHDC1, RPS27A, KLF5, RYBP, NACA, LAG3, TSPYL2, LY6G5B, FOS, GADD45B,
FN3K, FOSB, PLEKHH3, GOLGA2, HBEGF, DHCR7, RNF113A, TP53INP2, H1-10, PDRG1, TOMM7, LPIN1, DTX3, OPN3, YJEFN3, ASIC4, MSMO1, KDELR2, PIP4P1, SCARF1, MICA, BCL6, TCEA2, RPL11, GABARAPL3,
AKAP17A, CCNL1, DOK3, ATP5F1EP2, RPL32, ACYP1, HEXIM1, PRR18, TCEAL9, KRTAP19-3, SCARA5, H2AC18, PHLDA2, BBC3, RASGRP3, HSP90B1, CBX4, RIOK3, UBC, TMA7B, EGR1, MTMR11, LRRN4CL, UNC119, LIPG,
PER1, KLF10, MZT2B, SPRED3, DUSP4, H1-2, NAB2, DDR2, ETS2, MZT2A, ARF1, RPL13, NUTM2F, RPS15, PLAU, SQLE, TOR4A, CSRNP1, PLPP5, FDPS, TMEM86B, AOC3, GADD45G, HES7, HCLS1,
LATS2, NRN1L, ANKRD9, CCN2, RHBDL1, ZFAND2A, SIGIRR, DDAH2, CXCL1, CHRNA10, SLF2, ZNF296, LPCAT4, JUND, ARHGAP33, RPL26, ANG, BCL3, TPT1, RPS13, RPS17, CRTC2, VGF, RPS20, TAMALIN,
H2BC13, BASP1, SACK1E, LY6G6C, GYS2, EFNA1, CYP51A1, SEC24D, HSPB1, RPL36A, LGALS9B, GNRH1, ZNF367, MSANTD1, DMPK, HSD17B13, SAT1, PFDN2, RNF112, ARID3C, MYLIP, SNAI1, RPL37, KLF2, IER5L,
PHF1, ATF3, IFITM10, EPS8L2, WIPI1, PCF11

Study: PMC7725734
